# structural constituent of egg coat

Organism: Xenopus tropicalis
Source: Gene Ontology annotations
Aspect: molecular function
Evidence codes: IBA biological aspect of ancestor

The action of a molecule that contributes to the structural integrity of an egg coat. An egg coat is a specialized extracellular matrix that surrounds the ovum of animals. The egg coat provides structural support and can play an essential role in oogenesis, fertilization and early development.

Genes annotated directly: enables, IBA (6):
- LOC100494768 (zona pellucida sperm-binding protein 4)
- zp2 (zona pellucida glycoprotein 2)
- zp3 (provisional ortholog of zona pellucida glycoprotein 3)
- zp3.2 (zona pellucida glycoprotein 3 gene 2)
- zp4 (zona pellucida glycoprotein 4)
- zp4.2 (zona pellucida glycoprotein 4, gene 2)

Identifier: GO:0035804
Parent terms: is a extracellular matrix structural constituent
